# PPP1R11

Organism: Homo sapiens
Source: miEAA, NPInter mature

microRNAs (49):
- hsa-miR-762
- hsa-miR-3185
- hsa-miR-2909
- hsa-miR-4255
- hsa-miR-3154
- hsa-miR-146a-3p
- hsa-miR-20a-3p
- hsa-miR-1296-5p
- hsa-miR-562
- hsa-miR-3173-3p
- hsa-miR-7153-5p
- hsa-miR-28-3p
- hsa-miR-4306
- hsa-miR-589-3p
- hsa-miR-34a-3p
- hsa-miR-4261
- hsa-miR-3202
- hsa-miR-185-3p
- hsa-miR-922
- hsa-miR-7-2-3p
- hsa-miR-33b-3p
- hsa-miR-328-3p
- hsa-miR-96-3p
- hsa-miR-1226-3p
- hsa-miR-1324
- hsa-miR-3196
- hsa-miR-648
- hsa-miR-151a-3p
- hsa-miR-449b-3p
- hsa-miR-449a
- hsa-miR-708-3p
- hsa-miR-449c-3p
- hsa-miR-25-3p
- hsa-miR-30c-1-3p
- hsa-miR-490-3p
- hsa-miR-1271-5p
- hsa-miR-298
- hsa-miR-30c-2-3p
- hsa-miR-33a-3p
- hsa-miR-765
- hsa-miR-30b-3p
- hsa-miR-512-3p
- hsa-miR-34b-3p
- hsa-miR-146b-3p
- hsa-miR-642a-5p
- hsa-miR-1243
- hsa-miR-34c-3p
- hsa-miR-1291
- hsa-miR-182-3p
